# Superpotent cancer stem cell, Liver, Hepatocellular Cancer

Organism: Homo sapiens
Source: CellMarker 2.0
Tissue: Liver
Condition: Hepatocellular Cancer

Marker genes (2):
- ALDH1A1 (aldehyde dehydrogenase 1 family member A1): reported as ALDH1; experiment (PMID 32160521)
- EPCAM (epithelial cell adhesion molecule): experiment (PMID 32160521)

Papers: Dishevelled 1-Regulated Superpotent Cancer Stem Cells Mediate Wnt Heterogeneity and Tumor Progression in Hepatocellular Carcinoma. Stem cell reports 2020 (PMID 32160521)
